# abnormal pronephric kidney morphology

Organism: Xenopus tropicalis
Source: Xenbase phenotype annotations

Any unspecified morphological anomaly of the pronephric kidney, such as, for example, abnormal shape or colour.

Genes whose perturbation gives this phenotype (3):
- zmym2 (zinc finger MYM-type containing 2): morpholino injection PMID:32891193
- traf7 (TNF receptor associated factor 7): morpholino injection PMID:37043537
- pax8 (paired box 8): CRISPR PMID:26546975; morpholino injection PMID:26546975

Identifier: XPO:0102197
Synonyms: abnormal morphology of pronephric kidney
